Organism: Drosophila melanogaster
Source: FlyEnrichr library GO Biological Process 2018
Set type: genes annotated to a Gene Ontology biological process

Genes (20):
- Arp3 (Actin-related protein 3)
- Arpc1 (Actin-related protein 2/3 complex, subunit 1)
- bchs (blue cheese)
- CadN (Cadherin-N)
- Con (Connectin)
- Dscam1 (Down syndrome cell adhesion molecule 1)
- Fas2 (Fasciclin 2)
- Fas3 (Fasciclin 3)
- Fmr1 (Fragile X messenger ribonucleoprotein 1)
- Hsc70-4 (Heat shock protein 70 cognate 4)
- mid (midline)
- Mmp1 (Matrix metalloproteinase 1)
- Mmp2 (Matrix metalloproteinase 2)
- mmy (mummy)
- Nrt (Neurotactin)
- Ptp69D (Protein tyrosine phosphatase 69D)
- Rac1 (Rac1)
- SCAR (SCAR)
- uzip (unzipped)
- WASp (WASp)

Gene list: axonal fasciculation (GO:0007413)
